GOBP_RESPONSE_TO_CHOLESTEROL
Homo sapiens, MSigDB 2026.2.Hs, GO biological process

response to cholesterol

Exact source: GO:0070723

Members (28):
CCL3, SMAD2, TGFBR2, LRP8, TGFB1, CES1, SMO, PMVK, GPLD1, PTCH1, OSBPL7, CYP7A1, CCR5, MIR96, MIR182, MIR185, F7, INHBB, LRP6, TGFBR1, GPR155, ABCA1, ABCA2, NFE2L1, CYP8B1,
DAG1, MLC1, INHBA
